# GOBP_NADPPLUS_METABOLIC_PROCESS

Organism: Mus musculus
Source: MSigDB 2026.2.Mm, GO biological process

NADP+ metabolic process

Members (47):
- Acacb (acetyl-Coenzyme A carboxylase beta)
- Aco1 (aconitase 1)
- Aldh1l1 (aldehyde dehydrogenase 1 family, member L1)
- Aldh1l2 (aldehyde dehydrogenase 1 family, member L2)
- Aldob (aldolase B, fructose-bisphosphate)
- Cyb5r4 (cytochrome b5 reductase 4)
- Dcxr (dicarbonyl L-xylulose reductase)
- Fdx1 (ferredoxin 1)
- Fmo2 (flavin containing monooxygenase 2)
- G6pd2 (glucose-6-phosphate dehydrogenase 2)
- G6pdx (glucose-6-phosphate dehydrogenase X-linked)
- Gck (glucokinase)
- H6pd (hexose-6-phosphate dehydrogenase (glucose 1-dehydrogenase))
- Hnf1a (HNF1 homeobox A)
- Hsd11b1 (hydroxysteroid 11-beta dehydrogenase 1)
- Idh1 (isocitrate dehydrogenase 1 (NADP+), soluble)
- Idh2 (isocitrate dehydrogenase 2 (NADP+), mitochondrial)
- Mdh1 (malate dehydrogenase 1, NAD (soluble))
- Me1 (malic enzyme 1, NADP(+)-dependent, cytosolic)
- Me2 (malic enzyme 2, NAD(+)-dependent, mitochondrial)
- Mlst8 (MTOR associated protein, LST8 homolog (S. cerevisiae))
- Mtor (mechanistic target of rapamycin kinase)
- Nadk (NAD kinase)
- Nampt (nicotinamide phosphoribosyltransferase)
- Ncf1 (neutrophil cytosolic factor 1)
- Ncf2 (neutrophil cytosolic factor 2)
- Nmnat2 (nicotinamide nucleotide adenylyltransferase 2)
- Nnt (nicotinamide nucleotide transhydrogenase)
- Noct (nocturnin)
- Nudt12 (nudix hydrolase 12)
- Nudt17 (nudix hydrolase 17)
- Pcx (pyruvate carboxylase)
- Pgd (phosphogluconate dehydrogenase)
- Pgls (6-phosphogluconolactonase)
- Prps1 (phosphoribosyl pyrophosphate synthetase 1)
- Prps1l3 (phosphoribosyl pyrophosphate synthetase 1-like 3)
- Prps2 (phosphoribosyl pyrophosphate synthetase 2)
- Rbks (ribokinase)
- Rpe (ribulose-5-phosphate-3-epimerase)
- Rpia (ribose 5-phosphate isomerase A)
- Rptor (regulatory associated protein of MTOR, complex 1)
- Shpk (sedoheptulokinase)
- Taldo1 (transaldolase 1)
- Tigar (Trp53 induced glycolysis regulatory phosphatase)
- Tkt (transketolase)
- Tktl2 (transketolase-like 2)
- Trp53 (transformation related protein 53)

Exact source: GO:0006739
